GO term: proacrosomal vesicle fusion
Species: Rattus norvegicus
Database: Gene Ontology annotations
Description: Fusion of the membrane of proacrosomal vesicle with the membrane of another proacrosomal vesicle to form the acrosome.
Identifier: GO:0120211
Parent terms: is a vesicle fusion; part of acrosome assembly
Aspect: biological process
Evidence codes: IEA electronic annotation; ISO sequence orthology

Genes annotated directly (2):
- Kiaa0319l (KIAA0319 like): acts upstream of or within, ISO
- Sox30 (SRY-box transcription factor 30): involved in, IEA; ISO
